mRNA 3'-UTR binding
Arabidopsis thaliana, Gene Ontology annotations

Binding to a 3' untranslated region of an mRNA molecule.

Identifier: GO:0003730
Synonyms: mRNA 3' UTR binding
Parent terms: is a mRNA binding
Child terms with annotated genes: mRNA 3'-UTR AU-rich region binding (7)
Aspect: molecular function
Evidence codes: IBA biological aspect of ancestor; IDA direct assay

Genes annotated directly (3):
- AT5G40490 (RNA-binding (RRM/RBD/RNP motifs) family protein): enables, IDA PMID:26099751; IBA
- PrfB3 (peptide chain release factor): enables, IDA PMID:21771930
- PUM2 (pumilio 2): enables, IDA PMID:19682068

Genes annotated directly: enables, IBA (20):
- AT1G02270 (Calcium-binding endonuclease/exonuclease/phosphatase family)
- AT1G20880 (RNA-binding (RRM/RBD/RNP motifs) family protein)
- AT1G22330 (RNA-binding (RRM/RBD/RNP motifs) family protein)
- AT1G31500 (DNAse I-like superfamily protein)
- AT1G31530 (DNAse I-like superfamily protein)
- AT1G73875 (DNAse I-like superfamily protein)
- AT1G76460 (RNA-binding (RRM/RBD/RNP motifs) family protein)
- AT3G18500 (DNAse I-like superfamily protein)
- AT3G58560 (DNAse I-like superfamily protein)
- AT3G58580 (DNAse I-like superfamily protein)
- AT5G11350 (DNAse I-like superfamily protein)
- PAB1
- PAB2 (poly(A) binding protein 2)
- PAB3 (poly(A) binding protein 3)
- PAB4 (poly(A) binding protein 4)
- PAB5 (poly(A)-binding protein 5)
- PAB6 (poly(A) binding protein 6)
- PAB7 (poly(A) binding protein 7)
- PAB8 (poly(A) binding protein 8)
- RBP1 (RNA-binding protein 1)

Further genes annotated to more specific terms (7):
- AT1G60080 (3'-5'-exoribonuclease family protein)
- AT4G25550 (Cleavage/polyadenylation specificity factor, 25kDa subunit)
- CER7 (3'-5'-exoribonuclease family protein)
- CFIM-25 (homolog of CFIM-25)
- RRP45a (ribonuclease PH45A)
- UBA1A (RNA-binding (RRM/RBD/RNP motifs) family protein)
- UBA2A (UBP1-associated protein 2A)
